Compound: PD041558
Species: Homo sapiens
Database: Probes & Drugs

Targets (4):
- ABL1 (ABL proto-oncogene 1, non-receptor tyrosine kinase): biochemical pActivity 5.1; cellular pActivity 4.82
- FYN (FYN proto-oncogene, Src family tyrosine kinase): biochemical pActivity 5.96
- LCK (LCK proto-oncogene, Src family tyrosine kinase): biochemical pActivity 5.86
- SRC (SRC proto-oncogene, non-receptor tyrosine kinase): biochemical pActivity 6.0; cellular pActivity 5.85
